# PMC10938947__F3

Organism: Homo sapiens
Source: Harmonizome dataset PFOCR Pathway Figure Associations 2024
Set type: pathway
Association: protein-pathway associations extracted from figures in published literature
Measurement: association by literature curation

Introduction of pathways related to bone regeneration, like Hedgehog signaling pathway, Notch signaling pathway and FGF signaling pathway (Pathway Figure Optical Character Recognition, )

Genes (13):
DLL1, DLL3, DLL4, FRS2, GAB1, GLI1, GLI2, GRB2, IHH, JAG1, JAG2, MSC, SMO

Study: PMC10938947
Link: https://pfocr.wikipathways.org/figures/PMC10938947__F3.html
